# positive regulation of eukaryotic translation initiation factor 4F complex assembly

Organism: Homo sapiens
Source: Gene Ontology annotations
Aspect: biological process
Evidence codes: IMP mutant phenotype; IPI physical interaction

Any process that activates or increases the frequency, rate or extent of eukaryotic translation initiation factor 4F complex assembly.

Genes annotated directly (1):
- EIF4G1 (eukaryotic translation initiation factor 4 gamma 1): involved in, IMP PMID:18426977; IPI with ChEBI:8756, PABPC1 PMID:23041282

Identifier: GO:1905537
Synonyms: positive regulation of eIF-4F assembly; positive regulation of eIF4F assembly; up regulation of eIF-4F assembly; up regulation of eIF4F assembly; up regulation of eukaryotic translation initiation factor 4F complex assembly; up-regulation of eIF-4F assembly
Parent terms: is a positive regulation of protein-containing complex assembly; is a regulation of eukaryotic translation initiation factor 4F complex assembly
Regulates: positively regulates eukaryotic translation initiation factor 4F complex assembly
